# positive regulation of action potential (GO:0045760)

Organism: Homo sapiens
Source: miEAA, GO Annotations indirect mature

microRNAs (2):
hsa-miR-484, hsa-miR-192-5p
